GO term: transposition
Species: Drosophila melanogaster
Database: Gene Ontology annotations
Description: Any process involved in mediating the movement of discrete segments of DNA between nonhomologous sites. For elements that are transcribed as the first step of transposition, the process starts with the transcription of the transposable element, its translation and maturation, and ending with integration into DNA. For elements that are cut out, the process starts with the excision of the donor DNA and integrated into another site.
Identifier: GO:0032196
Parent terms: is a cellular process
Aspect: biological process
Evidence codes: IMP mutant phenotype

Genes annotated directly (1):
- ovo (ovo): involved in, IMP PMID:18791225
